RHOXF1 human tf ARCHS4 coexpression
Homo sapiens, Enrichr library ARCHS4 TFs Coexp

Set type: genes whose expression correlates most with the named gene across public RNA-seq samples
Resource: http://amp.pharm.mssm.edu/archs4

Genes (299):
AC005077.7, AC005086.3, AC005229.5, AC005786.3, AC007326.1, AC007365.4, AC009977.1, AC073657.1, AC079325.6, AC087650.1, AC093107.7, AC098614.1, AC105402.2, AC111155.1, AC126365.1, AC138645.2, AC243756.1, ACRV1, AK2P2, ALKBH7, AMY1B, ANHX, ANKRD34A, ANKS1B, AP000343.1,
AP000357.4, ARL2BP, ASB18, ATP1B1P1, ATP5MKP1, ATXN10, B3GALNT1, BOLA1, BRAT1, BRI3BP, BRINP2, BRPF1, BRSK2, C2CD2L, CACNA2D3, CACNG1, CALM2P4, CAMK1D, CAMLG, CARHSP1, CCDC160, CCDC177, CCNO, CDC16, CDH12,
CELF5, CELF6, CH507-42P11.1, CH507-9B2.4, CITED1, CLDN22, CLEC12B, CLIP3, CNIH2, COX7B, CRIP3, CTB-159G17.3, CTB-50L17.2, CTC-444N24.9, CTC-458A3.1, CTC-471F3.5, CTD-2301A4.3, CTD-2510F5.6, CTD-2561J22.3, CYSRT1, DCAF12L1, DCAF4L1, DCAF4L2, DCC, DCTN6,
DDX25, DDX4, DEFB122, DIPK1B, DIRAS1, DMAC2, DMRTC1, DNAI7, DNAJC25-GNG10, DND1, DPCD, DYNLT2B, ECI1, EFCAB7, EFNA3, ELOB, EXOC1, F8A1, FAM181A, FAM197Y9, G6PC3, GABBR2, GAGE10, GAGE12E, GAL3ST4,
GDPD1, GET1, GJD2, GLIS2, GNAZ, GPC2, GPX7, GRAMD4P3, GREB1L, GSX2, HECW1, HMGB1P20, HMGB1P28, HMGXB4, HOMEZ, HSPE1P4, IFT81, IGSF21, IMPACT, INSM2, KHDRBS3, KIF3C, KLRA1P, KRT18P8, LDHBP2,
LEMD1, LENG9, LHX5, LMTK3, LRRC4B, LRRN2, MACROH2A2, MAGED4B, MAP2K1P1, MAP6, MCOLN1, MFF, MORN2, MRRFP1, MSRB2, MTRF1L, NACA3P, NACAD, NAT14, NDUFAF5, NEURL2, NFKBIL1, NKAIN4, NPHP4, NSUN7,
OR8G5, PAK5, PASD1, PCDHA13, PCGF2, PHF14, PNMA6A, POLR3C, POU3F4, PPP1R17, PRDX1P1, PRKCG, PSPHP1, PTOV1, RAC1P5, RACK1, RASL10A, REC8, REEP2, RNF207, RP1-128O3.6, RP1-153P14.3, RP11-110J1.2, RP11-111M22.2, RP11-1396O13.2,
RP11-147K6.1, RP11-159D12.5, RP11-172F4.2, RP11-173A6.2, RP11-195C7.2, RP11-198M15.1, RP11-203M5.6, RP11-231C14.6, RP11-244F12.1, RP11-256G5.1, RP11-2J18.1, RP11-302M6.4, RP11-325O24.5, RP11-409K15.1, RP11-443F16.1, RP11-468O2.1, RP11-50D9.1, RP11-514P8.7, RP11-525E9.1, RP11-568J23.1, RP11-5A11.1, RP11-603B24.1, RP11-61F5.1, RP11-708H21.1, RP11-83J16.3,
RP11-92K2.2, RP3-403A15.1, RP3-467N11.2, RP4-575N6.2, RP4-576H24.4, RP5-849H19.2, RPL15P3, RPL17P25, RPL19P11, RPL21P11, RPL35P3, RPL36AP29, RPL36AP40, RPL36AP43, RPL36AP55, RPL5P10, RPRML, RPS12P2, RPS15AP38, RPS15AP40, RPS20P2, RPS4XP15, RPS4XP20, RPSAP13, RPSAP18,
RPSAP55, RRAGB, RTF1, RTL5, RWDD4P2, RXFP1, SAP130, SARAF, SAXO4, SEMA5B, SEPTIN7P8, SFT2D3, SIX3, SLC22A17, SLC25A30, SLC25A31, SLC26A10P, SLC2A11, SLC35A1, SLC35E4, SLC67A1, SLX1B, SMARCE1P1, SNRPFP1, SPATS2,
SPIB, ST8SIA2, SUGT1P3, SV2A, SVBP, SYT3, TAFA5, TANC2, TBR1, TCEA1P4, TDRD9, TEN1-CDK3, TGS1, TKTL1, TLDC2, TMEM145, TMSB4XP4, TPGS2, TRNAU1AP, TSG101, TSPAN5, TSPY2, TSPYL6, TTLL11, TUBA1A,
TXLNGY, UBA52P6, UBE2G2, UCHL1, UNC93B3, UNCX, VPS28, WASF1, WDR25, WDSUB1, WHR1, WNT4, YIPF1, YY2, ZC3H6, ZFP41, ZIC4, ZMAT2, ZNF202, ZNF205, ZNF555, ZNF582, ZNF584, ZNF821
